Organism: Caenorhabditis elegans
Source: Alliance of Genome Resources curated wild-type expression

Genes expressed here (13):
- cki-1 (Cyclin-dependent kinase inhibitor 1): (Nematoda Life Stage, in situ reporter) PMID:17251264
- lin-14 (Protein lin-14): (Nematoda Life Stage, immunohistochemistry) PMID:1916265; (Nematoda Life Stage, immunohistochemistry) PMID:2922060
- sur-2 (Mediator of RNA polymerase II transcription subunit 23): (Nematoda Life Stage, in situ reporter) PMID:7557379
- nhr-25 (Nuclear hormone receptor family member nhr-25): (Nematoda Life Stage, in situ reporter) PMID:15314147
- bar-1 (Beta-catenin/armadillo-related protein 1): (L2 larva Ce, in situ reporter) PMID:19154732
- eps-8 (SAM domain-containing protein;SH3 domain-containing protein): (Nematoda Life Stage, in situ reporter) PMID:16688213
- ceh-20 (Homeobox protein ceh-20): (Nematoda Life Stage, in situ reporter) PMID:15750187
- ddb-1 (DNA damage-binding protein 1): (Nematoda Life Stage, in situ reporter) PMID:17145765
- ect-2 (Protein ECT2): (Nematoda Life Stage, in situ reporter) PMID:16170304
- mab-5 (Homeobox protein mab-5): (Nematoda Life Stage, immunohistochemistry) PMID:8103754
- lin-31 (Protein lin-31): (Nematoda Life Stage, immunohistochemistry) PMID:9604932
- ref-2 (Zinc finger transcription factor ref-2): (Nematoda Life Stage, immunohistochemistry) PMID:12091304
- lin-12 (lin-12/Notch intracellular domain): (Nematoda Life Stage, in situ reporter) PMID:23305862

Structure: P9.p
Posterior descendent cell of P9 fuses into postembryonic large hypodermal syncytium hyp7.
Identifier: WBbt:0006897
Parent terms: is a post-embryonic cell; is a hyp7 precursor cell
